microRNA set: UUGAGAG
Species: Arabidopsis thaliana
Database: miEAA, miRBase Seed family mature

microRNAs (1):
ath-miR2936
